orexin/hypocretin signaling pathway via orexin/hypocretin receptor 2
Rattus norvegicus, Rat Genome Database Pathway Ontology annotations

Orexin/hypocretin signaling through receptor 2 couples to Galphaq and the inhibitory Galphai classes of G proteins. Orexin/hypocretin receptor 2 binds both orexin A and B derived from the prepro-orexin precursor.

Identifier: PW:0000586
Parent terms: is a orexin/hypocretin signaling pathway
Evidence codes: IDA direct assay; IMP mutant phenotype

Genes annotated directly (4):
- Gnai1 (G protein subunit alpha i1): IMP PMID:12890892
- Gnaq (G protein subunit alpha q): IMP PMID:12890892
- Hcrt (hypocretin neuropeptide precursor): IDA PMID:12890892
- Hcrtr2 (hypocretin receptor 2): IDA PMID:12890892
